Colon_Kim04_235genes
Homo sapiens, GeneSigDB

Supplemental Table 1b. The list of down-regulated genes between colorectal carcinomas and normal mucosae Note. atumor/normal: average ratio of intensity of 17 carcinomas / average ration of intensity of 15 normal mucosae

Tissue: Colon
Study organism: Human
Platform: Custom cDNA Array
Source paper: PMID 15208663, SuppTable1b1

Genes (154):
HAMP, MT2A, HMGCS2, EPAS1, CDHR2, SLC1A1, C4BPB, CA7, MYO1A, DNAJB2, CCL21, AC130454.2, GSN, MGP, UGP2, ACAA2, SLC4A4, NXPE4, NAT2, CASQ2, MT1H, CCT5, JPH3, PDCD4, ENDOD1,
CEACAM7, DHRS9, PRDX6, UGT1A6, NUTF2, CA12, ADAMDEC1, EDN3, EVI2B, CAMK2N1, ST6GALNAC6, SLITRK3, SLC9A3, TRIM31, CCL19, CES3, PPP1R14D, SULT1B1, ABHD3, SLC26A2, MAN2A1, AC005220.3, CNNM4, FHL1, VIP,
ANPEP, VILL, MOGAT2, AQP8, HSD11B2, GCG, RN7SK, VIPR1, GCNT3, B3GNT7, SPTBN1, PYY, ITM2C, TMOD2, CLCA4, MS4A12, CNN1, CD22, VSIG2, CDHR5, VPREB3, KRT20, SYNPO2, AKR1C4, HSD3B2,
SEMA6D, METTL1, NCF1, CD19, CA4, PRKACB, AOC1, SELENBP1, PDK4, MUC2, KCNMA1, TST, CKB, ACTG2, PDE9A, ARL14, SELENOP, TSPAN1, FCGBP, EMP1, PTP4A1, CA1, PGM1, MGLL, CLDN23,
NKX6-1, PLCD1, GBA3, PLS1, TMEM37, ITPKA, EPHX2, ABCG2, CA2, POU2AF1, KLF6, SLC20A1, CEACAM1, C14orf132, SLC17A1, TYK2, TMPRSS2, HIBCH, BMP2, STBD1, SECTM1, GPT, PAPSS2, CRYAB, CA6,
FRMD1, CLCA1, MUC12, SPINK5, IGLJ3, ITLN1, MAP4K1, DUSP1, ADRA2A, GUCA1B, SLC22A7, ENTPD5, MS4A1, PLPP1, SFRP1, LY9, FDCSP, MYLK, GNA11, OGN, ADH1A, IGKC, MEP1A, BTNL3, ACADS,
HSD17B2, MYL9, CES2, ACSF2
